# COPS5

Organism: Homo sapiens
Source: Harmonizome dataset Pathway Commons Protein-Protein Interactions
Set type: interacting protein
Association: protein-protein associations from low-throughput or high-throughput protein-protein interaction data
Measurement: association by data aggregation

COP9 signalosome subunit 5. The protein encoded by this gene is one of the eight subunits of COP9 signalosome, a highly conserved protein complex that functions as an important regulator in multiple signaling pathways. The structure and function of COP9 signalosome is similar to that of the 19S regulatory particle of 26S proteasome. COP9 signalosome has been shown to interact with SCF-type E3 ubiquitin ligases and act as a positive regulator of E3 ubiquitin ligases. This protein is reported to be involved in the degradation of cyclin-dependent kinase inhibitor CDKN1B/p27Kip1. It is also known to be an coactivator that increases the specificity of JUN/AP1 transcription factors. [provided by RefSeq, Jul 2008] (NCBI Entrez Gene Database, 10987)

Genes (1460):
ABCA1, ABCA10, ABCF1, ABCF3, ABRAXAS2, ABTB2, ACACA, ACAT1, ACIN1, ACP1, ACSBG2, ACSL4, ACSS2, ACTA2, ACTB, ACTBL2, ACTG1, ACTL6A, ACTN1, ACTR1A, ACTR2, ADNP, AFG2A, AFG2B, AGL,
AGO1, AGO2, AGR2, AHCY, AHNAK, AIFM1, AIMP1, AKAP8, ALDOC, ALYREF, AMBRA1, AMH, AMOT, AMOTL1, AMPD1, ANAPC1, ANAPC2, ANAPC7, ANKHD1, ANKRD12, ANKRD13A, ANKRD17, ANLN, ANPEP, ANXA11,
ANXA2, ANXA7, AP1B1, AP3B1, AP3S1, APBB1IP, APC, APCS, API5, APP, AQR, ARAP1, ARCN1, ARF1, ARF4, ARF5, ARFGAP1, ARFGEF2, ARFIP1, ARGLU1, ARHGAP1, ARHGDIB, ARHGEF1, ARHGEF11, ARHGEF2,
ARID1A, ARRB1, ASAH1, ASB6, ASNS, ATM, ATP1A4, ATP5F1A, ATP6V1B2, ATP6V1H, ATR, ATRN, ATRX, AURKA, AURKB, BABAM1, BABAM2, BACE1, BAG4, BAG6, BASP1, BAZ1A, BCAS2, BCL10, BCL2L14,
BCL3, BCL7C, BCLAF1, BID, BLM, BLMH, BPNT1, BRCC3, BRD2, BRD4, BRD7, BRD8, BRIX1, BRSK2, BRWD1, BTAF1, BTBD1, BTBD2, BTBD9, BUB1, BUB1B, BUB3, BYSL, BZW1, BZW2,
C10orf55, C11orf58, C1QBP, CACNA1C, CALML5, CAMKV, CAND1, CAPG, CAPRIN1, CAPZA1, CAPZA2, CAPZB, CARD10, CARD11, CARM1, CASP3, CAST, CBR1, CBS, CCDC22, CCDC47, CCNA1, CCNA2, CCNB1, CCNDBP1,
CCNT1, CCPG1, CCT2, CCT3, CCT4, CCT5, CCT6A, CCT7, CCT8, CD9, CD93, CDC16, CDC20, CDC23, CDC27, CDC5L, CDC73, CDK1, CDK12, CDK2, CDK3, CDK4, CDK9, CDKN1B, CDKN2A,
CDKN2AIP, CDT1, CENPT, CENPW, CEP170, CES2, CFAP300, CFL1, CHD1L, CHD3, CHD4, CHD7, CHD8, CHEK1, CHERP, CHLSN, CHUK, CIRBP, CKAP4, CKAP5, CKS1B, CLASP1, CLINT1, CLP1, CLPB,
CLTA, CLTC, CLTCL1, CNOT1, CNOT10, CNOT12, CNOT3, CNTN4, COASY, COG1, COG4, COG6, COP1, COPA, COPB1, COPB2, COPG1, COPG2, COPS2, COPS3, COPS4, COPS6, COPS7A, COPS7B, COPS8,
COPS9, COPZ1, CPNE2, CPNE3, CPNE7, CPSF1, CPSF2, CPSF3, CPSF4, CPSF7, CRBN, CREB3, CSDE1, CSE1L, CSK, CSN1S1, CSNK1A1, CSTF3, CTNNA1, CTNNB1, CTNND1, CTPS1, CTTN, CUL1, CUL2,
CUL3, CUL4A, CUL4B, CUL5, CWC15, CXCL2, CYFIP1, DAPK1, DAZAP1, DCAF1, DCAF10, DCAF11, DCAF12, DCAF15, DCAF16, DCAF4, DCAF4L1, DCAF6, DCAF8, DCD, DCHS2, DCTN1, DCTN2, DCUN1D1, DDA1,
DDB1, DDB2, DDO, DDX1, DDX17, DDX18, DDX19A, DDX19B, DDX20, DDX21, DDX23, DDX39A, DDX39B, DDX3X, DDX41, DDX42, DDX46, DDX47, DDX5, DDX52, DDX56, DDX6, DEFB127, DEK, DEPDC7,
DFFB, DHX15, DHX29, DHX30, DHX36, DHX57, DHX8, DHX9, DIAPH1, DIAPH3, DIDO1, DLAT, DLGAP3, DMAP1, DNAAF5, DNAH2, DNAJA1, DNAJA2, DNAJC10, DNAJC13, DNAJC9, DNM1L, DNM2, DOCK1, DOCK2,
DOCK5, DOCK7, DOCK8, DPF2, DRG1, DSG1, DSP, DSTN, DTL, DTYMK, DYNC1H1, DYNC1I2, DYNC1LI1, DYNC1LI2, DYNLL1, EBNA1BP2, ECPAS, ECSCR, ECT2, EDC4, EDNRA, EDNRB, EED, EEF1A1, EEF1A2,
EEF1G, EEF2, EEFSEC, EFHD2, EFTUD2, EHBP1, EHD1, EHD4, EHMT1, EIF2AK3, EIF2B4, EIF2D, EIF2S1, EIF2S2, EIF2S3, EIF3B, EIF3E, EIF3G, EIF3H, EIF3I, EIF3L, EIF4A1, EIF4A2, EIF4A3, EIF4G2,
EIF5A, EIF5B, ELAC2, ELAVL1, ELF2, ELMO1, ELOB, ELOC, ELP1, ENAH, ENO1, EPB41L1, EPB41L2, EPB41L3, EPPK1, EPRS1, EPS8L2, ERAL1, ERCC1, ERCC6L, ERCC8, ERN1, ESR1, ESYT1, ETF1,
ETV6, EWSR1, EXOC1, EXOC2, EXOC3, EXOC4, EXOC5, EXOC7, EXOSC10, EXOSC6, EXOSC9, EZH2, EZR, F2RL1, FAF1, FAM114A2, FANCD2, FANCI, FANCM, FANK1, FASN, FAU, FBL, FBXL14, FBXL18,
FBXL5, FBXO10, FBXO11, FBXO17, FBXO21, FBXO22, FBXO3, FBXO31, FBXO44, FBXO46, FBXO6, FBXO7, FBXO9, FBXW11, FBXW4, FBXW9, FECH, FEM1B, FEM1C, FEN1, FERMT1, FHOD1, FIG4, FIGN, FIP1L1,
FLG2, FLNA, FLNB, FLNC, FLOT1, FNTB, FTSJ3, FUBP1, FUBP3, FUS, FXR1, FYTTD1, G3BP1, G3BP2, G6PD, GADD45GIP1, GALNT13, GAPDH, GATAD2A, GATAD2B, GCN1, GDI1, GDNF, GEMIN2, GEMIN4,
GEMIN6, GEMIN7, GFER, GFI1B, GGH, GLMN, GMPS, GNA14, GNAS, GNB3, GNE, GNL3, GOLGB1, GPA33, GPN1, GPS1, GPS2, GRWD1, GSDME, GSK3B, GSPT1, GSTP1, GTF2I, GTF3C1, GTF3C2,
GTF3C3, GTF3C4, GTF3C5, GTPBP1, GTPBP4, GULP1, GYS1, H1-2, H2AC13, H2AC14, H2AC4, H2BC21, H4C6, HAND2, HAT1, HAUS7, HBS1L, HDAC1, HDAC2, HDLBP, HELLS, HIC2, HIF1A, HIP1R, HIRA,
HLTF, HMGB1, HNF4A, HNF4G, HNRNPA0, HNRNPA1, HNRNPA2B1, HNRNPA3, HNRNPAB, HNRNPC, HNRNPCL1, HNRNPD, HNRNPDL, HNRNPF, HNRNPH1, HNRNPH2, HNRNPH3, HNRNPK, HNRNPL, HNRNPM, HNRNPR, HNRNPU, HNRNPUL1, HNRNPUL2, HOXA10,
HRNR, HSD11B1L, HSD17B10, HSP90AA1, HSP90AB1, HSP90B1, HSPA12A, HSPA1B, HSPA1L, HSPA4, HSPA5, HSPA6, HSPA7, HSPA8, HSPA9, HSPB1, HSPD1, HTATSF1, HTR6, HUS1, HUWE1, IARS1, IGF2BP1, IGF2BP3, IK,
IKBKB, ILF2, ILF3, ILK, IMPDH2, INTS1, INTS12, INTS13, INTS3, INTS6, INTS8, IPO4, IPO5, IPO7, IPO9, IQGAP1, IQGAP2, IQGAP3, IRF5, IRF6, IRF8, IRS4, ISL1, ISL2, ITGB2,
ITPK1, JUN, JUND, JUP, KANSL1, KARS1, KBTBD4, KBTBD6, KCTD10, KCTD18, KCTD3, KCTD6, KDM1A, KHDRBS1, KHK, KHSRP, KIF11, KIF21A, KIF27, KIF2C, KIF4A, KIF5B, KIFBP, KLC4, KLHL12,
KLHL13, KLHL15, KLHL18, KLHL20, KLHL21, KLHL22, KLHL23, KLHL24, KLHL26, KLHL36, KLHL42, KLHL8, KLHL9, KMT2D, KNL1, KNTC1, KPNA1, KPNA2, KPNB1, KRT1, KRT10, KRT13, KRT14, KRT16, KRT17,
KRT2, KRT24, KRT3, KRT5, KRT6A, KRT6B, KRT6C, KRT71, KRT75, KRT76, KRT78, KRT80, KRT9, KTI12, KYAT3, LAP3, LARP1, LARP4B, LAS1L, LASP1, LDHA, LDHB, LDLRAP1, LENG9, LGALS3BP,
LGALS4, LGALS7B, LIMS1, LIN28B, LIN7C, LMNA, LMO7, LRCH2, LRP1, LRR1, LRRC1, LRRC14, LRRC40, LRRC47, LRWD1, LSM12, LTN1, LUC7L2, LUC7L3, LYAR, MACF1, MAD1L1, MAGED2, MAGEE2, MALT1,
MAP2K2, MAP2K3, MAP2K4, MAP2K7, MAP3K11, MAP3K3, MAP3K7, MAP4K1, MAP4K3, MAP4K5, MAP7, MAPK14, MAPK3, MAPK8, MAPKAPK2, MAPRE1, MARK2, MAT2A, MATR3, MAX, MBD3, MCM3, MCM7, MDC1, MDH2,
MDM2, MDN1, MED12, MED12L, MED16, MED4, MEF2C, MEF2D, MELK, METTL13, MICU2, MID1, MIF, MINDY3, MINPP1, MLH1, MLKL, MNX1, MORF4L1, MORF4L2, MOV10, MPDZ, MPP2, MRE11, MROH1,
MRPL11, MRPL15, MRPL43, MRPL49, MRPS11, MRPS15, MRPS22, MRPS23, MRPS25, MRPS27, MSH2, MSH6, MSN, MTA2, MTA3, MTHFD1L, MTRES1, MTREX, MVB12A, MVP, MX1, MYBBP1A, MYG1, MYH10, MYH11,
MYH14, MYH9, MYL12B, MYL6, MYL6B, MYLK4, MYNN, MYO15B, MYO1B, MYO1C, MYO1E, MYO1F, MYO6, MYOZ1, NACC1, NADSYN1, NAP1L1, NAT10, NBN, NCAPD2, NCAPG, NCAPH, NCBP1, NCKAP1, NCKIPSD,
NCOA1, NCOR1, NCOR2, NDC80, NDUFV1, NEDD4, NEDD8, NELFB, NELFCD, NF1, NFIC, NFKB1, NFKB2, NIBAN2, NIPBL, NKRF, NOLC1, NONO, NOP16, NOP2, NOP56, NPM1, NQO2, NR2C2, NR2F2,
NR2F6, NR4A2, NR4A3, NR5A2, NRBP1, NRG1, NSF, NSUN2, NSUN5, NTPCR, NUCLEOLIN, NUDC, NUDT1, NUDT16L1, NUDT21, NUF2, NUFIP2, NUP107, NUP153, NUP155, NUP37, NUP42, NUP93, NUPR1, NXF1,
OLA1, OPRM1, ORC2, ORC3, OSBP, OXSR1, PAAF1, PABPC1, PABPC4, PABPN1, PAGE1, PAICS, PAK1, PAK4, PALM2AKAP2, PALS1, PARP1, PARP4, PARVA, PARVB, PATJ, PAXIP1, PBRM1, PCBD1, PCBP1,
PCBP2, PCF11, PCMT1, PCNA, PCNT, PDCD6, PDCD6IP, PDE12, PDE6D, PDHA2, PDIA3, PDIA6, PDLIM7, PDXK, PELO, PELP1, PFKFB2, PFKL, PFKM, PFKP, PGAM5, PGK1, PGR, PGRMC1, PHGDH,
PHRF1, PICALM, PIK3R4, PIP4K2C, PKM, PKN2, PKP3, PLA2G4A, PLAC8, PLCD3, PLEC, PLEK2, PLIN3, PLK1, PLOD1, PLRG1, PLS1, PNN, POF1B, POGZ, POLD1, POLE, POLR1C, POLR2A, POLR2C,
POLR2E, POLR3D, POLR3E, POP1, PPARG, PPFIA1, PPIA, PPIB, PPM1D, PPOX, PPP1CA, PPP1CC, PPP1R12A, PPP1R15A, PPP2R1A, PPP2R1B, PRCC, PRDX1, PRDX2, PRDX3, PRKAG1, PRKCA, PRKD1, PRKDC, PRP4K,
PRPF19, PRPF3, PRPF31, PRPF39, PRPF40A, PRPF6, PRPF8, PRPS1L1, PRPS2, PRPSAP1, PRPSAP2, PSMA6, PSMA7, PSMC1, PSMC2, PSMC3, PSMC4, PSMC5, PSMC6, PSMD1, PSMD10, PSMD11, PSMD12, PSMD13, PSMD14,
PSMD2, PSMD3, PSMD5, PSMD6, PSMD7, PSME3, PSME4, PSTPIP2, PTBP1, PTBP2, PTBP3, PTER, PTGS2, PTPMT1, PUF60, PUM1, PUM2, PURA, PWP1, PYGB, QDPR, QPCT, RAB10, RAB11A, RAB11B,
RAB5B, RAB5C, RAB7A, RAC1, RAC2, RACGAP1, RACK1, RAD1, RAD18, RAD21, RAD50, RAD9A, RAE1, RALY, RAMAC, RAN, RANBP2, RANBP9, RANGAP1, RAVER1, RBBP4, RBBP5, RBBP7, RBM10, RBM14,
RBM15, RBM17, RBM3, RBM39, RBM4, RBM42, RBM45, RBM5, RBM7, RBMX, RBMXL2, RBX1, RCBTB1, RCC2, RCN1, RCOR1, RELN, RFC2, RFC3, RFC4, RFC5, RFX1, RFX5, RHOBTB1, RIF1,
RING1, RIOK1, RNF130, RNF138, RNF139, RNF17, RNF2, RNF20, RNF32-DT, RNMT, RNPS1, ROCK2, RORA, RPL10, RPL10A, RPL10L, RPL11, RPL12, RPL13, RPL14, RPL15, RPL17, RPL18, RPL18A, RPL19,
RPL21, RPL22, RPL23, RPL23A, RPL24, RPL26L1, RPL27, RPL27A, RPL28, RPL3, RPL30, RPL31, RPL32, RPL35, RPL36, RPL37A, RPL38, RPL4, RPL5, RPL6, RPL7, RPL7A, RPL8, RPLP0, RPLP1,
RPLP2, RPN1, RPS10, RPS11, RPS13, RPS14, RPS15, RPS15A, RPS16, RPS17, RPS18, RPS19, RPS2, RPS20, RPS21, RPS23, RPS24, RPS25, RPS27, RPS27A, RPS3, RPS3A, RPS4X, RPS6, RPS6KA4,
RPS6KB2, RPS7, RPS8, RPS9, RPSA, RRM1, RRP12, RRP15, RSL1D1, RSU1, RTCB, RTRAF, RUVBL1, RUVBL2, RXRB, S100A7, S100A8, S100A9, SACK1H, SAFB2, SAP130, SART1, SART3, SCAF8, SCP2,
SCRIB, SCYL2, SDHA, SDHB, SEC23A, SEC23B, SEC24C, SEC31B, SEH1L, SENP3, SENP6, SEPTIN2, SEPTIN7, SEPTIN9, SERBP1, SERPINB1, SERPINB3, SERPINB4, SERPINB6, SET, SETX, SF3A1, SF3A2, SF3A3, SF3B1,
SF3B2, SF3B3, SF3B4, SFI1, SFN, SFPQ, SGTA, SHANK3, SHC1, SHISA5, SHKBP1, SHOC2, SHROOM3, SIAH1, SIN3A, SKIC8, SKP1, SKP2, SLC25A3, SLC25A4, SLC25A5, SLC25A6, SLFN12L, SMAD2, SMAD4,
SMAD5, SMAD7, SMARCA2, SMARCA4, SMARCA5, SMARCAD1, SMARCB1, SMARCC1, SMARCC2, SMARCD1, SMARCE1, SMC1A, SMC2, SMC3, SMC4, SMCHD1, SMG1, SMN2, SNAPC4, SND1, SNRNP200, SNRNP40, SNRNP70, SNRPA, SNRPA1,
SNRPB, SNRPB2, SNRPC, SNRPD1, SNRPD2, SNRPD3, SNRPE, SNRPF, SNRPG, SNUPN, SNW1, SNX12, SNX2, SNX9, SORL1, SPEN, SPP1, SPTAN1, SPTBN1, SQSTM1, SREBF2, SREK1, SRP14, SRP19, SRP54,
SRP68, SRP72, SRPK1, SRRM1, SRRM2, SRSF1, SRSF11, SRSF2, SRSF3, SRSF4, SRSF5, SRSF6, SRSF7, SSB, SSBP1, SSR4, SSRP1, SSUH2, ST13P4, STAB1, STAG1, STAG2, STARD10, STAT1, STAT3,
STAU2, STK24, STOML2, STRBP, STRN3, SUGT1, SUMO1, SUPT16H, SUPV3L1, SYMPK, SYNCRIP, TAF1, TAF12, TAF15, TAF5L, TAF9, TAGLN2, TALDO1, TANC2, TAOK1, TARDBP, TBL1XR1, TBL2, TCP1, TFAM,
TFG, THAP1, THOC1, THOC2, THRAP3, TIA1, TIAL1, TINAGL1, TKFC, TLN1, TLN2, TMC1, TMOD1, TMOD3, TMPO, TNFAIP2, TNPO1, TNRC6B, TOP1, TOP2A, TOR1AIP2, TOX4, TP53, TP53BP1, TP53I3,
TPM3, TPR, TPT1, TPX2, TRA2A, TRA2B, TRAF2, TRAP1, TRIM21, TRIM28, TRIP12, TRIP13, TRMT1L, TRMT61A, TRPC4AP, TRRAP, TRUB1, TSG101, TSLIG3A, TSLIG3B, TTBK2, TTC39B, TTC5, TTK, TTN,
TUBA1C, TUBA3E, TUBA4A, TUBB, TUBB1, TUBB3, TUBB4B, TUBG1, TUBGCP2, TUBGCP3, TUBGCP4, TUFM, TULP3, TUT4, TWF1, TXN, TYK2, TYRO3, U2AF1, U2AF2, U2SURP, UBA1, UBA5, UBA52, UBAP2L,
UBB, UBC, UBE2H, UBE2I, UBE2M, UBE2N, UBE2O, UBE2Q1, UBE2S, UBL4A, UBN1, UBQLN1, UBXN1, UCHL1, UCHL3, UCHL5, UMPS, UNC45A, UNC80, UNG, UPF1, UPF2, UPF3B, UROS, USO1,
USP10, USP14, USP15, USP24, USP39, USP48, USP7, USP9Y, VAC14, VASP, VCP, VHL, VIM, VPS33A, VPS33B, VPS35, VPS36, VPS51, VRK1, VSNL1, VTN, WAPL, WDR11, WDR18, WDR33,
WDR5, WDR6, WDTC1, WIPI2, WIZ, WNK1, WRNIP1, XPO1, XPO5, XPO6, XPO7, XPOT, XRCC6, XRN2, YAE1, YBX1, YBX3, YEATS4, YLPM1, YTHDC2, YWHAE, YWHAG, YWHAZ, YY1, ZBTB7C,
ZC3HAV1, ZC3HC1, ZFR, ZNF185, ZNF302, ZNF326, ZNF554, ZNF638, ZW10, ZYG11B

Link: http://www.ncbi.nlm.nih.gov/gene/10987
